FIPAMEZOLE
Homo sapiens, Probes & Drugs

Targets (4):
- ADRA1B (adrenoceptor alpha 1B): cellular pActivity 5.68
- ADRA2A (adrenoceptor alpha 2A): cellular pActivity 8.14
- ADRA2B (adrenoceptor alpha 2B): antagonist; drug target
- ADRA2C (adrenoceptor alpha 2C): cellular pActivity 7.86
